Transcription factor: ZBTB38 (zinc finger and BTB domain containing 38)
Species: Homo sapiens
Database: ChEA3 tissue library, upper GI
Content: genes co-expressed with the factor in samples of this tissue

Co-expressed genes (300):
RBM17P3, NRBF2P4, TRAV39, CYP51A1P3, CNTNAP1, RPL12P23, SLC6A2, BRI3BPP1, CLEC2D, NOP56P1, RPL12P16, MAP2K4P1, ZBTB46, SVEP1, FMNL2, FRG1GP, CDH12P4, MYADML, PPP1CB, RPL34P1, CDH12P1, CDH12P3, RP11-974F13, ADGRF5P1, LRGUK,
OXLD1, PRSS36, RPS20P22, ACRV1, RP11-974F13.1, ZSCAN4, CLVS1, TGFBR3, AC254788.1, PMPCB, SPARCL1, CICP22, HEATR6, ELMO1, GS1-124K5.2, NT5M, ITPKB, SLC29A1, SP1, PRELID1P1, RP11-162A12.3, SCN7A, TBL1XR1, FITM2, APOC1P1,
SEMA3C, SEMA3A, IFIT5, SLC26A7, RPL12P6, LYRM9, METTL1, TMEM43, C6orf136, SLC35A5, PPP1R12B, ENTPD2, SSH2, SORBS1, ZNF510, KCNB1, VKORC1, PTPRS, PRUNE2, NMUR1, DMD, RPS7P14, CNN1, WDTC1, CH17-260O16.1,
RP11-730A19.5, TIMP3, USP9YP4, NBPF25P, SOD3, LPP, BORCS5, CSRP1, DONSON, THBS2, SLC25A27, FBXO32, LTBP1, COL12A1, ARHGEF2, SYNPO2, ASNSD1, SACS, CLIC4, ATP2B4, AC013264.1, SARDH, TAGLN, EPHA7, HLF,
NEDD1, KDM3B, LRP5, TLN1, ARGFXP1, MCM3AP, MSRB3, NTN1, C7, EOGT, FERMT2, NF1, RP13-228J13.5, HIPK3, TEX13C, PALLD, ZNF566, RFX4, SVIL, MGARP, ZC3HAV1L, SPEG, UBP1, FBLN1, SMPD4P1,
ITGA1, NIBAN1, MYCBP2, AC013461.1, TSPOAP1, ANTXR2, IGFBP5, TNS1, ZBTB16, ASB2, DOCK7, AFF3, ZBTB40, MYLK, FNBP1, CCDC69, KITLG, MEIS2, AC019097.7, ITGA7, FLNC, DUSP22, PCDHGA4, MYH11, MMP2,
ABCB5, IQSEC1, CAVIN1, USP31, DAAM2, NID1, ADCY5, TACC1, TMEM252, RASL12, PGM5, LAMB2, ZNF540, ZNF609, NT5DC3, TPM2, MCAM, PDLIM3, TMTC1, ESYT1, DOCK11, GPI, BP-21201H5.1, GLB1L, C22orf42,
CYBRD1, MATN2, AHNAK, RPL21P28, KCNMA1, IRAG1, MTR, AIDA, LAMC1, A2M, ZNF329, CHRDL1, HECTD4, NRP2, TOMM20, FKBP5, MACF1, ENAH, MYH10, PDGFRA, MTAP, DUT, NBPF2P, IL6ST, ARRDC4,
PRH1, RASSF2, ZNF587P1, CACNA1H, HSPG2, DSE, AOC3, ATF6, MPDZ, FLNA, PARVA, CDKL1, PSMB5, KMT2C, RP11-75L1.2, LNPEP, CPXM2, SLMAP, SEC23A, LTK, USO1, ERBIN, CTB-133G6.1, MYOC, PLN,
HMCN1, PRRC1, JPH2, TNNT2, DHX35, POT1, SPTBN1, CSMD1, ITPR1, GSN, MAOA, MBNL1, PRIMA1, TBC1D4, DTNA, LRP1, RAB23, GLUL, EIF4G3, PLIN4, HSPBAP1, SAMD4A, SORBS2, STON1, FGFR1,
RP11-193E15.4, COL4A6, NCKAP1, ZNF44, E2F1, RNF148, SLFN5, TMEM47, DIP2C, FGL2, PRKCB, MAPK1, ADD1, OGFR, BLTP1, DKK3, SH3D19, GPX3, ALDH1B1, SORL1, SECISBP2L, TXNIP, ANKDD1A, MAMDC2, LONRF2,
POLK, KANK2, CALD1, ATL3, ITGA5, CTD-2540L5.9, RP11-47G11.2, MYOZ2, TNFRSF13B, CSDC2, PRICKLE2, AC096921.2, PPARD, LYRM7, STARD9, ANXA6, AMY2B, PDE5A, DPT, BBS7, TNS2, TMEM234, DYNC1H1, CADPS2, AQP1
